# alpha-L-fucosidase activity

Organism: Mus musculus
Source: Gene Ontology annotations
Aspect: molecular function
Evidence codes: IBA biological aspect of ancestor; IEA electronic annotation; ISO sequence orthology

Catalysis of the reaction: an alpha-L-fucoside + H2O = an alcohol + L-fucose.

Genes annotated directly (2):
- Fuca1 (fucosidase, alpha-L- 1, tissue): enables, IEA; IBA; ISO
- Fuca2 (fucosidase, alpha-L- 2, plasma): enables, IEA; IBA; ISO

Identifier: GO:0004560
Parent terms: is a fucosidase activity
